Organism: Homo sapiens
Source: Gene Ontology annotations
Aspect: biological process
Evidence codes: IEA electronic annotation; ISS sequence or structural similarity

Genes annotated directly: involved in, ISS; IEA (4):
RBP4 TGFB2 LHX1 GATA3

Further genes annotated to more specific terms (3):
- NIPBL (NIPBL cohesin loading factor)
- STRA6 (signaling receptor and transporter of retinol STRA6)
- WNT7A (Wnt family member 7A)

GO term: uterus development
The reproductive developmental process whose specific outcome is the progression of the uterus over time, from its formation to the mature structure.
Identifier: GO:0060065
Parent terms: is a animal organ development; is a reproductive structure development
Child terms with annotated genes: uterine epithelium development (1); uterus morphogenesis (3)
